# Abnormal Cortical Gyration

Organism: Rattus norvegicus
Source: Rat Genome Database disease ontology annotations
Evidence codes: ISO sequence orthology

Genes annotated directly (11):
- Actb (actin, beta): ISO from ClinVar PMID:22366544
- Adgrv1 (adhesion G protein-coupled receptor V1): ISO from ClinVar PMID:25741868
- Aspm (assembly factor for spindle microtubules): ISO from ClinVar PMID:19028728
- Dcx (doublecortin): ISO from ClinVar PMID:11175293
- Mllt1 (MLLT1, super elongation complex subunit): ISO from ClinVar
- Mtor (mechanistic target of rapamycin kinase): ISO from ClinVar PMID:25741868
- Pafah1b1 (platelet-activating factor acetylhydrolase 1b, regulatory subunit 1): ISO from ClinVar PMID:25741868
- Ppfia3 (PPFI scaffold protein A3): ISO from ClinVar
- Snw1 (SNW domain containing 1): ISO from ClinVar PMID:25741868
- Stag2 (STAG2 cohesin complex component): ISO from ClinVar PMID:25741868
- Tuba1a (tubulin, alpha 1A): ISO from ClinVar PMID:25741868

Identifier: DOID:9005501
Parent terms: is a complex cortical dysplasia with other brain malformations
